familial isolated trichomegaly
Danio rerio, Alliance of Genome Resources disease annotations

An eyelid disease characterized by prolonged anagen phase of the eyelash hairs resulting in extremely long eyelashes that has material basis in homozygous or compound heterozygous mutation in the FGF5 gene on chromosome 4q21.21.

Identifier: DOID:0111566
Synonyms: FGF5-RELATED CONDITION; long eyelashes; TCMGLY; trichomegaly
Parent terms: is a autosomal recessive disease; is a hair disease; is a eyelid disease
Evidence codes: IEA electronic annotation

Associated genes (1):
- fgf5 (fibroblast growth factor 5): implicated via orthology, IEA based on FGF5 (Hsa)
